Enlarged interhemispheric fissure
Homo sapiens, Human Phenotype Ontology gene annotations

Identifier: HP:0100953
Synonyms: Enlarged great longitudinal fissure; Enlarged longitudinal cerebral fissure; Enlarged longitudinal fissure
Parent terms: is a Abnormal subarachnoid space morphology

Genes with this phenotype in their diseases (1):
- MRE11 (MRE11 double strand break repair nuclease): Ataxia-telangiectasia-like disorder (ORPHA:251347, frequent)
